GO term: response to vitamin K
Species: Xenopus tropicalis
Database: Gene Ontology annotations
Description: Any process that results in a change in state or activity of a cell or an organism (in terms of movement, secretion, enzyme production, gene expression, etc.) as a result of a vitamin K stimulus.
Identifier: GO:0032571
Parent terms: is a response to vitamin; is a response to ketone
Child terms with annotated genes: cellular response to vitamin K (1)
Aspect: biological process
Evidence codes: IEA electronic annotation

Genes annotated directly (2):
- bglap (bone gamma-carboxyglutamate protein): acts upstream of or within, IEA
- bglap2 (bone gamma-carboxyglutamate (gla) protein (osteocalcin) 2): acts upstream of or within, IEA

Further genes annotated to more specific terms (1):
- postn (periostin, osteoblast specific factor)
